# PBX1 (PBX homeobox 1) (part 1 of 2)

Organism: Homo sapiens
Source: TFLink, small- and large-scale evidence

Targets (5944):
USF3, APH1B, MYLK3, KLHL21, PSPC1, SFT2D1, BLOC1S3, CIP2A, PI16, EDEM3, GAD1, RAB26, ARID1A, C1orf50, PCNA, RAMAC, SMPD1, LAD1, NAA40, TRAJ17, TSACC, TAGLN3, MINK1, RAPGEF3, FMOD,
PIP4K2A, MRPL34, TIPIN, BMP4, PDCD2, GOLPH3L, AZIN1, ISOC2, RETREG3, CDKN1B, SPATA24, RNF139, DHX38, BCL2L1, SLC26A2, PRRT2, SUSD4, PRKAA1, TCEANC, DLEU1, USP32, TMF1, TMEM45A, LYSMD2, ERAL1,
ETFBKMT, MFAP2, SOAT2, PLEKHO2, TJP2, LYAR, HNRNPF, SARS2, ADAT3, WAS, NNT, CORIN, INKA2, RPGRIP1, KCTD3, RGS10, LLGL2, TAF1B, GLS2, WARS1, GTPBP6, EIF2B4, CASTOR3P, B9D2, CASTOR1,
OSBPL2, PLD3, SCML4, COPZ1, ZNF431, DYNC2I1, AK7, SLC25A44, SSX5, ASCC2, DMXL1, C12orf43, MX2, JADE1, CHD9, DTX1, SEMA4A, RCC2, SFXN5, KIF15, PALS2, FAM107B, MPV17, PFKL, ARHGAP21,
ERICH6, ERMARD, HEXIM1, SAP30BP, TASP1, CIAO2B, PAXBP1, STIM1, SESN1, LIPA, MDGA1, SHPRH, SEPTIN9, SLC27A1, IWS1, ATP6V1G2, GPSM3, RAD23B, COG5, APPL2, SEL1L, VPREB1, AGAP3, ZNF548, AK4,
ARHGAP11A, ZKSCAN2, UBFD1, USP36, SCAF1, ZNF117, CYP4V2, RMDN3, MRTFA, KCTD5, CCL4, KANK3, TMTC4, ATP2B1, PKN1, FANCG, PDPK1, TRBV29-1, TCOF1, LINS1, BCOR, RO60, CDC42SE1, MKLN1, DBT,
ZBTB7B, PHF5A, BRI3BP, SYT16, LAIR1, NUDT9, FPGS, KIAA0513, ZNF397, CUZD1, RNF144B, ZSCAN31, ADAMTSL4, CAPSL, TEF, ZNF263, ZC4H2, ZNF778, NDUFAF5, FMNL1, CNIH3, TXNDC12, GID4, ZSWIM9, ZC3H13,
RSRC2, LLPH, PBX4, EHBP1, TRAJ57, SRP68, EAPP, THAP8, TMBIM6, ZNF695, UBE2H, IFT122, ACSS2, CTSH, ONECUT3, GRHL3, FAM174C, ACTMAP, SACM1L, LMLN, ZNF320, BRD10, SLC15A3, PTPN2, PRPF38A,
ATP6V1D, NFKBIB, RNF212, ZNF441, PLCB1, BSCL2, CDKL1, RAB43, STK4, NSUN3, ZNF174, ITFG1, RETREG1, NFS1, SGSH, DAG1, CCNK, DHCR7, GPR35, ELMO1, PPP1CC, TMEM141, MRPL2, USP22, STAP2,
PARP12, NMRAL1, GALNS, ERLIN2, S100A5, MARS1, EIF2B5, CFAP276, ENPP5, ABCG1, ARHGAP44, SNX11, ZNF181, THNSL2, ZNF626, RSL1D1, MLLT1, VRK2, NCF2, NUDT1, GPR153, DLD, USP20, ZNF521, RPL22L1,
MTMR3, LPXN, FAM110A, STK17B, ZNF16, POLR2A, SAG, ZBTB20, NR2C2, CREB3L4, PRAME, NOPCHAP1, ZNF623, MINDY1, FSD1L, ZDHHC5, CAND1, PER3, GIGYF2, SOAT1, SIL1, GLMN, ZNF585B, ANKRD13D, CCRL2,
MRPL30, EFCAB11, C19orf73, NSUN4, KIF20B, P2RY14, ITGAM, FST, ZNF667, UBE2E2, S100A4, NEDD4L, STAMBPL1, ZSWIM1, POGZ, ACP1, HSPA8, MIDEAS, AATF, USP7, MAZ, UPB1, RPS16, SH3KBP1, THADA,
VNN2, BMP1, NACA, CES2, TMEM242, NCOA1, ZNF692, CTNNBIP1, TRIM35, TREX1, ARL2BP, NRROS, LITAF, TRAPPC9, ATP5PD, SBDS, RAD18, CRAT, FNDC1, ZNF367, RAD23A, TUBB4B, CUEDC2, RASGRP2, GMFG,
CLCN6, VAMP4, RNF216, BRPF3, TRBV13, TCP11, ZNF100, ANKRD36, S1PR4, S100A11, CD53, CCR7, FBH1, CDCA7L, NMT2, LEPROT, RANBP9, LRIF1, MSANTD4, EARS2, TEX14, ZC3H12D, HSBP1, MYO1C, ZNF808,
SH2D2A, MYL12B, PCCB, HNRNPUL2-BSCL2, ZNF766, BYSL, TLE4, UQCC2, ZNF550, OXSM, PREPL, GPRC5C, ICAM4, P4HA3, EML3, PTPN4, TMEM91, TRIP12, NKAIN4, ARMC5, SMIM26, ATXN7L3B, SOX10, TRAV14DV4, DFFB,
PIN4, INPP1, CTR9, CLMN, ORC6, MBOAT7, MIS12, CSNK1G2, GSTCD, LINGO4, RDH10, SCO2, OSM, HAMP, PROSER3, CCT4, CATSPERE, APOBEC3D, SRSF4, FGFBP3, PMS1, TRO, GPX1, KRI1, CREB3L3,
CHCHD3, GRM7, PDE4B, CD1C, ZCCHC24, MAPKAP1, BOD1, CFAP96, MYO18B, TLDC2, CYP2R1, CERS6, LSP1, WNT7B, CHP1, RPL36AL, FBXO7, SYNRG, USP13, SLC25A33, GNAS, RHOB, SPATA2L, YIF1B, ZNF837,
BLOC1S5-TXNDC5, TK2, F2RL3, PLSCR1, C19orf38, ENC1, TULP3, BUB3, MYO1G, RPL35A, RPUSD3, NUBP2, LY86, RHEB, CPEB4, POFUT3, PIK3CG, TRMT10A, RPL15, AAMDC, HLA-A, KATNIP, KLHL17, NUDCD3, SERTAD3,
PHYHD1, ACSS1, MICU1, RNF19A, MYSM1, BAMBI, AZI2, TRAIP, HDAC11, SORBS1, MCU, LRRC37A3, SFI1, PRR11, IPO11, CMTM5, EYA2, SEMA4F, GTF2A2, RUSC1, CBLL1, CBX2, KLC4, EFEMP2, PIWIL4,
POPDC1, PABIR1, ZNF324, ANXA9, RUFY3, ALG1L2, PRSS2, FHL1, SZRD1, GMPR, TPM2, ALDH1A2, NT5M, LETM2, NRDE2, HNRNPDL, PHKG2, SEPTIN7, GPER1, NCOA5, RAPGEF1, TNIP2, IGSF9B, ABL1, HSH2D,
LFNG, TRBV27, NDUFB6, KLHL25, CCDC32, BATF2, ZNF337, CYB5B, SGO2, CCN4, CKS2, CRYGN, MTSS1, HSD17B14, ACAA2, CRTC3, PGAP4, SRBD1, COPS7A, VPS13D, SKIL, BCS1L, ZNF814, ZNF429, IQSEC1,
DAPP1, TIGD1, EMILIN2, ZC2HC1C, CCDC57, NAA38, SETD7, CDC16, TMEM273, ZNF799, WDPCP, CPNE7, NAF1, TP53I11, APOBEC3G, SUSD3, PMS2, ZNF738, TXNL1, MCM4, CD300C, KCNJ2, TRAK1, TERF1, TOMM70,
CHCHD6, SPAG8, C9orf72, ADHFE1, TYW1, CD99L2, MACIR, ZNF211, CACNB3, FAM117B, GTF3C1, RPE, LSM4, SORL1, SLC35D4, ABHD3, MFF, ST3GAL4, ZNF264, PCSK5, MPO, BTG1, NIP7, CA12, ARSL,
TMEM160, COQ4, NLGN1, LRRC28, PPFIBP2, ENOX1, VTA1, RUMY2, TEDC1, IL7R, RER1, TSC22D3, IFNAR1, KLHL33, ADM, SLC25A5, CS, USP10, S1PR5, NEK6, CREB5, ING5, NDUFA11, TBC1D10A, CEP131,
NOP16, MRPL38, KIAA1671, FRAS1, PMEL, KLHDC8B, ITGB2, POLD3, PIK3CA, SLAIN1, POLE, FRA10AC1, CAP2, KDM5C, COG8, TET3, CHD6, ADD2, HDAC4, PRPSAP2, GLCCI1, ANAPC10, ZNF687, IGLV3-22, BICRA,
TRIM29, LYPLA1, IQCE, FRMD4B, GALNT10, CPXM1, TOP1MT, ACAT1, APLF, APRT, MGAT4A, PSEN1, DNAAF1, HSPB6, RHBDL3, ARMC6, RSPRY1, PTPN13, DHFR2, GNL3L, SH2D6, PSTK, TPRN, IER5L, BPHL,
MOK, AP5Z1, ZEB2, NAV2, ACYP2, NEDD9, POLI, PKNOX1, MPHOSPH10, MSL3, SPATA13, CDK7, ANKRD35, RNF141, STRN4, CASP3, WBP2, MMEL1, ITGA4, TICAM2, TAGAP, DRC3, SPINT1, PTPRF, HNRNPA3,
CYCS, FANCA, KRTAP16-1, DNAJB6, IGHV2-70, SUV39H1, PHPT1, IGHV4-59, MAPK8IP3, CTBP1, ZHX1-C8orf76, NINL, PPCDC, C9orf85, SH3TC1, POLG2, ZNF670, MRPL27, CMPK1, IP6K2, SLC39A8, FGFR1, SENP2, IGHV3-66, C3orf18,
XXYLT1, CD28, QSOX2, RAP2A, RFTN1, DEDD, APBB1, ATP6V1G2-DDX39B, CLN3, CTBP2, CHRNE, APOBEC3H, SMAD7, AKAP13, XAB2, PTCRA, MYH9, GRK6, TNRC6B, GLIPR1L2, PMEPA1, ZBTB47, C10orf143, ZNF250, RNF38,
SIGLEC15, RPS6KA3, PBX2, SHF, GLIPR2, HNRNPUL2, FASN, PHF10, RASSF2, PAG1, RNF168, SOD2, DNAJC5, MMP11, CRACR2B, UNKL, LMBR1, ARB2A, SLC43A2, VPS37B, USF1, JMJD7, HES2, TLR5, CYTH1,
S100A13, RIPOR2, ZNF775, PLEKHG5, NEIL1, MGAT1, LTBP3, KMT5A, MED20, ANXA2R, SCG5, TBC1D23, IFT22, XRCC1, ZNF519, SPMIP3, WTAP, C2orf42, RPL17-C18orf32, SEMA4B, CDC27, TIMM22, RNF5, ARHGEF7, LMBRD2,
CROCC, MARCHF6, PHF1, LGR4, GPC2, PTPRC, ABCD2, TRAPPC2B, ADGRD2, NADSYN1, DLST, RAET1E, ANKRD12, LAMP1, STMN3, BRIX1, HDAC5, OTULIN, AARS2, GOT1, EPHA7, WIPF1, SH2D3C, PDCD4, GOLGA2,
PISD, SMURF1, SETMAR, EFHB, CHCHD2, NLRP12, PMPCB, NEUROG2, GRK2, TUBA8, CARS1, SUPV3L1, PCNX2, TG, CENPP, TRIM47, IGLV5-52, NEB, TIMP2, CDKN3, NAIF1, MGP, RNF166, ADORA2B, FOXO1,
STAG1, RPS6KA2, ORAI3, FKBP3, BAD, CIRSR, RPL6, RCN3, ZNF439, TLK2, OR7A5, TCF7L2, BCL3, PGP, G3BP1, POLR2E, FOS, IER5, KPNA4, ARPC2, HCLS1, ARSG, CACUL1, IGLV5-45, LMAN1,
TRAPPC5, EYA4, ZNF281, TNFRSF14, SCAMP1, NCKAP1L, CFAP184, TUSC2, PPIL4, ECM1, SHMT2, ZNF724, KBTBD13, LMNB1, CDKN2D, RAPGEF5, TMEM235, IGLV4-69, GRPEL1, IRX5, SLC25A18, CBFA2T3, DDX54, DAPK3, CISD1,
ARHGAP30, PPEF1, METTL21A, AFMID, CHSY1, PHYH, PEX6, FBLN7, PRKX, OPA1, DNAL1, ENKUR, ZNF564, IL5, VDR, SSH2, MCTP2, RPS25, STARD5, PSMB10, VIPR1, PRR13, ACKR3, ADGRB2, ADAM10,
LRRC74B, LTBP1, PECAM1, TGIF1, RPL24, WDR91, FTH1, TARS2, HTR3A, NHLRC4, SRGAP2C, ABCA7, TRIR, COL22A1, MTHFD2, SNAP29, MEX3C, EMB, PSPH, ZNF732, SAXO2, PPIL6, SYNCRIP, CEMIP2, EHD1,
BORCS5, RPS27, ITFG2, HDGF, MED18, HNRNPL, CREBRF, CPVL, ZNF93, CARMIL1, ATXN1, NDEL1, SFSWAP, SLC12A5, IFRD1, TOM1, PHACTR1, SOX3, RSBN1L, MS4A1, BCAS3, SLA, GET3, EIF4G2, ACSL5,
RBM42, CHTF18, ZCCHC7, SPEN, KLHDC3, SLCO2B1, TMEM248, PET100, ZNF248, IGLV3-16, CYTH2, FBXO16, TSPAN31, MAP3K14, NCOR2, LUC7L2, DLL1, METTL25B, RBM15, RTN4R, DCUN1D4, MAPKAPK3, ACOX3, COXFA4, ZNF141,
PITPNM1, BBOF1, SMARCAL1, RAB5B, RTP3, CHMP3, E2F4, SMPD4, PSME3IP1, ARIH1, ZMYM1, LRRC40, DHRS4L2, PTPN9, SS18, DUSP6, CDC5L, MR1, CRLF2, BCL7C, SLC35A1, SLC24A1, CBLN3, MYL6, PLXNA2,
SPMIP4, FKBP2, SORBS3, IRAG2, CDH4, RGSL1, ANPEP, HRH2, AFG3L2, CCN5, ZNF618, ICE1, PLEKHA7, ANAPC15, MITD1, SPATC1L, SLC26A6, SYS1-DBNDD2, COPS3, ARHGEF2, SAT2, LMF1, VCP, DLG2, ANXA4,
PPIA, MTMR4, MCRS1, RBSN, NAPA, TSLIG3A, CYC1, RHOG, CCNT2, PGD, ESYT1, DENND2C, ITPRIP, C2CD2L, NHSL1, LDLR, ID1, RMI1, MBP, SLC20A1, TRAF4, OTUD3, IGLV11-55, DOHH, CC2D1A,
IGFLR1, PLD4, RIBC1, FKBP14, GTSF1, DHX35, ARHGEF9, PDP1, CFAP251, COX5B, ASTN2, MMP25, MKNK1, NUDT14, C14orf93, MTFR2, SNRPA, PAFAH1B2, LAMTOR3, IQUB, DCAF11, AP5M1, SLC25A38, POLR3K, MFSD11,
NPHP4, OAZ1, TSC22D1, NUTF2, RERE, MDS2, LCP1, ZNF586, IRX1, SERF2, TTYH3, GRAP2, CCL5, PLAUR, LYG2, RCBTB1, ZNF223, SP4, SMG7, TLCD5, NFE2L2, SSUH2, RABGAP1L, ATAD2, STOM,
C22orf46P, COPE, ALOX5AP, ERBIN, RCC1, ESR1, C1orf74, FBXO4, FOXRED1, RASAL1, ZSCAN20, POLDIP3, AMN1, FAM151B, TMEM68, SLC61A1, CAMSAP2, CUEDC1, CCDC121, COQ6, NSUN5, DRC12, MINDY3, CAPN14, B4GALT3,
FZR1, NT5C, TMEM247, NCBP3, CBX1, ZNF185, BCAR3, TRIM24, LSM11, AKAP12, DCAF4, MBLAC2, XPC, A2M, ECI2, IST1, CRAMP1, PHLDA3, RNF34, ADCY9, STAG2, APOOL, MOB3A, PIDD1, DNAJC19,
PER1, P2RX6, CD37, NOP53, BLTP1, HMGCS1, TOMM5, RPS6KB2, EIF4E3, TRIOBP, MTARC2, CYP39A1, CD101, SPAG6, IPO4, HEMK1, TMEM94, GALE, FBXL6, ZNF20, SYT5, SERHL2, BCL9, RFX1, ZBTB12,
COX8A, ZFYVE1, SH3GLB1, PRRC2A, DENND1C, ITPKB, BAP1, PDE4D, CFAP157, KPNA1, ZNF276, MEGF6, SLC16A3, C12orf60, PDXK, ARMC2, TRAPPC1, ZNF780A, NUP88, NSG2, CDIP1, CEACAM21, INPP5A, GPR82, VPS26C,
CLU, PWWP2A, CEP57, CPSF7, PRR15, PATL1, UMPS, GNG13, PRMT1, ZNF254, TRAJ59, PHIP, LOXL1, MBD3L1, NAP1L1, BEGAIN, TMEM130, TMEM126B, GPR108, MFNG, REN, BACH2, PFKM, TCEAL8, PPP1R37,
PINX1, STYX, HIVEP2, INTS10, CORO2B, PIP4P1, CD9, TTLL5, PBK, GATM, TSC22D4, CDC23, MBOAT2, EVI5L, SLC33A1, GPR18, TMEM154, CALR3, CDH17, NUMB, FNDC11, ATF6, NIBAN3, KIF26B, IRF7,
ELAVL1, ANGEL1, NFX1, SRGAP1, AVPI1, TSC1, MSH2, DEPP1, ATP6V0D1, TCF7, SPTLC1, ZNF212, PPA2, MAPK4, ZNF92, MAPKBP1, AHCYL1, XPO1, ST8SIA1, RASGRF1, ACACA, EMC3, LIMS2, CD63, ZNF771,
FRS3, DAD1, ZNF547, ARHGAP40, MBD5, NR4A1, NOS3, FGGY, SMC2, CEP120, MAN1B1, ELL3, PXMP4, ITPKA, IRF8, SNX3, TGM5, CHRNA1, LRP5, LARGE1, RTKN, DNAJC1, CYB5A, GUK1, ZFP36,
MAF, WDR6, CLPB, ABHD17B, PHRF1, SLC7A7, TRAC, YY1, RGMB, SLC1A5, DCTD, TAGLN2, EVI2A, IFI6, HEXIM2, C3orf38, VWA1, KAT8, LIMD2, ANKRD53, SEC63, ANKRD1, MED26, ACLY, ATP1A3,
VKORC1, CPNE8, DEAF1, CCDC85C, CCDC82, TTC38, RUFY4, SLC46A3, SLC16A2, CFAP57, HOMER2, SRC, MEGF11, AMOTL1, RFX3, N4BP1, INSIG1, EVPLL, ZNF142, SUOX, PRDX1, NDUFA5, BLTP2, MAFK, MAP7D1,
UBE3A, LDLRAD4, CRKL, ZNF671, BIK, F11R, NUF2, MED7, CEACAM1, VPS35L, RSAD2, CSRP2, DICER1, CLN8, DRAM2, ANP32A, SLC35C1, WWP2, ATN1, BLVRB, GOLGB1, MRPL20, KCNK9, OTOF, VRK1,
DCP1B, HADH, KLHL7, IRF2, KCTD14, GIMAP1, ODAD1, FMN1, ALDH3B1, TRIM72, JUNB, KBTBD2, LONRF1, ZNF195, FBXL19, TBXAS1, KHDC1, RBFOX3, LRATD1, THUMPD3, MAGIX, SLC45A1, PFN4, FKBP1A, LEF1,
SERPINB8, ECM2, EFTUD2, EIF1AD, SERTAD1, FBXO31, EGLN3, TRABD2A, TFEB, CERT1, CTNNB1, GINS3, TBC1D8, FKSG63, CCL25, RAD52, AIMP2, ACBD3, APOM, ANKRD26, SLC35E3, KAZALD1, OXSR1, CFAP92, TXLNA,
SMYD5, DAGLB, CRMP1, CCNB2, SLF2, DUSP7, RELL1, DEF8, CCNB3, TEPSIN, PPP1CA, TMED1, PGAM2, KCNH8, ZBP1, ATP13A3, IGKV1D-8, ANAPC5, MON1B, ZHX1, HAUS7, AKAP8L, AIP, ACBD5, HBP1,
SNX32, NBEAL1, LYPD3, DHRS9, RNF4, DOCK11, TRIM38, RALGPS1, CCDC14, PDE7B, CAPN7, FAM170B, EGR2, NECAB3, FAM220A, PRKCSH, MIS18BP1, PPP1R18, KIAA0930, ZNF574, NMT1, YPEL5, NEK10, PRKCH, FBXO8,
GLB1L, CDV3, PDE9A, ZNF844, GZF1, RNH1, SNUPN, HAX1, SRRT, RBM4, SLC44A4, ZNF221, INAVA, EPHB3, YDJC, ATXN7L1, PPP2R2C, CAPN5, STAT2, SRSF1, MZF1, WWP1, ZNF584, SFXN3, PYROXD1,
MACROD2, ANO10, ASAH1, RBFA, INTS5, MEI1, GPR158, MRPS18B, SPAG4, CDPF1, PUS1, PPP2CB, FCHO1, ZNF575, TNPO2, PSMD8, CWC27, GLT8D2, RABGGTA, PIP5K1C, BCL9L, HOXC4, ISG20, ANOS1, SLC25A42,
HSD11B1L, KNTC1, CLCC1, CERS4, SLC35D1, DNAAF8, PPP2R1A, PASK, ASIP, MCEMP1, EEF1B2, UBE2C, AP4M1, MACO1, TIGD6, POLN, TMEM127, LRP5L, ASPH, DNAJB4, CATSPERG, TRIAP1, TENT5C, IGKV2D-40, ZNF107,
FNTA, ATP2B2, SETDB2, GCLM, PLAA, GSTA4, CPAMD8, PPP4R3A, RASSF5, PIGL, MYBPH, DCAF5, CYTH4, OGT, RRBP1, PDLIM7, NAA35, CAP1, RAB27B, DRC8, TMEM123, ZMYND8, GTF2H1, TPO, C19orf44,
CRBN, GPNMB, MGAT2, NFE2L1, OR5A2, H2AJ, MSRB2, EIF2A, NRG4, GYPC, DUSP16, IL21R, FANCB, CDH3, CYB561A3, COLGALT1, SNRPD3, MIER1, ZNF319, FANCC, OSGIN2, LIPT1, ZNF569, PRMT5, VAMP2,
GOPC, SLFN5, TOM1L2, CYTIP, ZSCAN5A, ANKZF1, FBXO24, IGLL1, CEP44, SCAMP3, PARP2, BTD, PDZD7, MEX3B, MAP1LC3B2, TXNRD1, TSGA10, DNAJC10, BRF1, PLEKHA6, RAD1, RPUSD1, NKX6-3, CDK2AP1, IRS2,
PIGX, CPT1A, TMEM161B, DNTT, ARHGDIB, BORCS8, ZKSCAN1, KCNJ15, LRRC14B, LDLRAP1, NANOG, RNF207, NID2, CYB5R3, TREX2, MAX, PAAT, BLM, PEX1, POLD2, CENPA, NLK, IQGAP2, TMEM131L, ARHGAP1,
DDX39A, ASB10, EIF1B, CCT2, MCTS1, DESI1, ABI3, AMPD2, C16orf95, UBP1, JAK3, NOG, PBX1, DCLRE1A, MYBPC2, GNA12, ZFAND2B, SERAC1, CAPRIN1, SNRPD1, NFKBIZ, PRDM2, TRPM8, ZNF273, ATAT1,
SLC6A6, MDC1, ZNF486, CCDC47, KIF13A, ERICH1, MAP3K21, ITSN1, MRFAP1L1, TNKS, RTN3, SKA1, LMAN2, TRUB2, DPAGT1, UQCC6, SPACA6, CRADD, HINT3, MKRN3, ZNF736, UXT, ACBD7, ARFGAP2, RFC2,
PTRH2, TMEM198, GATAD2A, SMAD3, SMU1, ARL14EP, ADK, CLEC4A, PTPA, SYVN1, PRADC1, ZDHHC13, TADA1, VPS26B, LAMA5, EIF4B, RAVER1, NEUROG3, ZC3H18, C1GALT1C1, ZNF827, FXYD2, DNAL4, RBM14, ADGRF3,
LYSMD3, KMT5B, ABCE1, POM121, PGM3, MAT2A, UBA1, TSEN34, RNF13, GDF15, SUV39H2, PNPLA8, ABI2, NIPAL3, GADL1, ZBTB7A, FAM177A1, NUP43, ACTN3, RFX8, ATG16L1, SCFD2, PPP2R5C, CYB5R5, TAFA2,
BBS4, AASDHPPT, BICD2, HYPK, CMTR2, RUBCNL, STYK1, XIRP2, LRRC23, BAIAP2, PDLIM2, SLC2A1, NFKBIL1, DNAJB1, ZNF682, BUD13, KLLN, HSPA1A, ARHGAP27, IGHV1-2, DCAKD, RSF1, HTT, EIF2B1, R3HCC1,
SAXO6, HMCES, ARL5C, ARID2, FBXW11, PPP4R1, PHLPP1, TRPV3, TPRKB, SLC48A1, MAT2B, LAS1L, CPM, BSDC1, RBMXL1, CDKN2C, CIC, TCTN3, ZNF789, KDM5B, PFDN4, POU5F1, MCC, TESPA1, NDUFC1,
PRIMPOL, PLPP5, SIN3B, NRIP1, RFT1, PEX11G, CNTROB, LIG4, SPATA4, SQLE, GNG2, PHETA1, SLU7, PYCR1, YRDC, PRMT2IP, DCLRE1B, FAABTP, GPX3, TMEM175, CALU, ANKHD1, MORN1, TLR10, UPF1,
DPY19L3, SMYD4, KARS1, VMP1, PPP1R3D, RTN4, VBP1, OS9, ZNF324B, MMP9, ZNF773, IGKC, HLA-DMB, CABIN1, DYNC1LI1, SNAPC5, ALG11, DENND2B, ANKFN1, ZNF525, KHDRBS3, ZNF234, RFX2, LAMA2, CLP1,
SFTPA1, COX4I1, PIPOX, DZIP3, LDHA, ADAT2, MPHOSPH6, HLTF, C5orf15, TEN1, BRD7, ZNF233, DYRK1A, GOLT1A, KCTD2, CTPS1, EEF1AKMT2, AEBP2, PJVK, HAGH, CFAP410, JDP2, PEMT, CXCR1, PXMP2,
NUP58, CNR2, DCTN5, CORO1A, GRAMD1B, DTD1, PPP6R3, SLC16A13, AGRP, CARM1, GM2A, SEC22C, MDH1, EMC9, GOLPH3, PTEN, COL9A2, ZNF7, DDX60, ASPHD2, MSL2, DNASE2, ZNF512, KSR1, TFAP2A,
RCCD1, SIX2, WDR41, UTP15, SSX2IP, CFAP20DC, SLC39A13, GTPBP2, PCP4L1, ARHGAP25, MPG, BCL2L13, SYNDIG1, SMG8, LARP1, ZNF440, TCEA1, PNISR, AKAP5, GJC1, COX6B1, LSM8, PTMA, INTS6, LINC03040,
PDE6G, STOML2, OSBPL8, RCAN1, TMEM170A, LANCL2, NBR1, APMAP, CITED2, CUL4B, CLEC17A, KDM2A, DENND3, SLC30A7, PDE8A, ZNF398, CLCN3, IGHV6-1, CTSZ, FOXN3, ACY3, ATP5MC2, SLC3A2, HDIP1, BTBD6,
ALG2, SASH3, TFRC, CLDN15, ANO8, MARCHF8, PPP1R16B, RGL4, TP53I13, IGKV2-24, KIFBP, TACR2, RILPL2, MRPL52, ATF1, MAP2K1, MSI1, GLRX5, LRRN2, PEX2, NHLRC2, ATP5F1E, SLC7A6OS, MS4A6A, ARVCF,
FH, MRPS12, C16orf54, ACOT8, HIRA, PER2, TIPE1, P4HB, UBTD1, XIRP1, TRIP6, MZB1, FAN1, CHD1L, GOLIM4, LILRB4, WIPI1, MCM7, SGO1, XRCC4, TRADD, UBL7, GAN, GIPC1, FOXP1,
RFC4, TGFB1, NKG7, YJU2, FAM111B, ANKRD13A, DENND6B, PKMYT1, CUL1, GATAD2B, HHEX, HNRNPAB, TRMT1, COPB1, MYCBP2, MPP1, MRM1, NOS1, CSF1R, MTMR14, FBXW8, TNFRSF13C, DNAJC25-GNG10, MAP3K7CL, NTNG2,
TMEM62, KIF18B, SEC14L1, CNKSR2, CDC123, OGFOD3, TRIM27, PDE1B, ELF4, PBX3, GSTM2, ACAP3, NEU1, YES1, PGBD4, ZNF557, HSPA2, RNF123, RNF215, EIF5, SBF2, FERMT1, NPRL2, ZBED5, FBXL5,
TRBV30, SOCS5, MTMR12, QTRT2, TRGV9, SPATA20, CDK2AP2, LPCAT1, ZGLP1, YIF1A, KMT5C, KCNG4, MAPK9, RIIAD1, CARINH, HTD2, UBR1, RAB8A, CRTC1, E2F3, SYT17, RMND1, RBBP5, PHB2, HINT1,
NTHL1, UVRAG, ATXN2L, TNFRSF6B, EMX1, CASP6, CHD8, RB1, MRGPRX2, CERS5, WDR1, FAM162A, ZZEF1, IPO13, PPARD, GOLM2, ESCO1, RORB, TTC24, CEP20, RFC1, MED19, MAP3K9, NFATC3, ASCC1,
ASXL1, TSPYL1, STX6, HNRNPK, ARL16, CORO7, RNF6, ATP2A1, TXNDC11, GCA, URB1, IRX2, ZNF691, CNIH4, PNN, TAOK1, BATF, SEL1L3, CMTR1, SLA2, NR2F6, IGLV1-51, NOSIP, SNTA1, MCEE,
AMBRA1, MSI2, VPS35, ANKRD16, ATP13A4, RPAIN, STK35, CALCOCO2, LAMA3, KLHDC2, GLCE, GLS, SH3GL1, PMFBP1, FAM3D, BUD31, PLXNA1, CHFR, JAKMIP1, RNFT2, INO80C, TPI1, PRPF40A, EXOC4, LETM1,
SLC30A1, ANK1, IGLV3-25, CCZ1B, CRIPTO, FIRRM, IGLJ2, HELZ, RASAL2, FLI1, POP5, LTB, ZNF875, NAXD, FRMD5, HPS5, FCER2, NUCB2, KCNMB3, JMJD1C, FDX1, ZFAND3, KCNAB2, CLIC1, EEIG2,
COMMD6, NSUN7, BNC2, H6PD, ST18, GALNT14, MSTO1, MAN1A1, PROC, ACTG1, NUP205, RRP8, ZNF524, PTPN18, PCF11, POU2F1, ENPP2, METAP1, KIF3C, C11orf24, EXOC3, EPHX3, STARD3NL, CLASP2, NLRC5,
DOK3, PTPN11, LEMD3, ZDHHC4, DNAI2, TESK2, LRRK2, ANAPC11, MCM3AP, TSR2, SCRN3, CD69, TAF4, FAR1, PIGM, NUDT17, ATXN7L3, LBR, GNB1L, QTGAL, ADGRG7, EPHA3, PPP4R2, DNAH7, VPS51,
HSD17B11, YPEL3, PDIA6, CFAP74, TMEM106B, GUCD1, UBE2Z, GIT1, GHRHR, NTAQ1, HMGN5, ZBTB8B, ZNF625-ZNF20, ABTB1, RSPH4A, FAM8A1, LRRC47, SFT2D3, DENND1B, STARD3, HPN, CFAP61, ARHGEF1, RRM1, CTSE,
C17orf75, ZNF430, NDUFS8, ZNF362, ZNF529, PANK3, KIF18A, HMHB1, HNRNPA1, MTFR1L, ITPA, PHF3, ANKRD54, GABARAP, RPP25L, APBB2, TMEM41B, PDF, PPP1R35, DCTN1, ZNF608, LRIG1, TNRC6C, TMEM102, NTSR1,
CYB5D2, ZNF251, ILK, WNT5B, SLC67A1, ARF1, RAB33B, LYSMD4, LY6K, MFSD1, CIT, TMEM177, SERINC3, PI4K2A, ZNF630, PEAK3, EPSTI1, PLAG1, LRRC32, PIH1D1, ATG5, AAAS, FOLR2, ARHGAP31, DEPDC5,
CXorf58, ODF2, NSD2, SPRY1, STIM2, ARAP1, TGIF2-RAB5IF, ZNF718, RGS14, DORIP1, WDR76, KYAT1, PJA1, CST7, GAL3ST1, THAP9, CDNF, E2F2, SLFN12L, SLC23A1, H2BC4, KCTD7, P2RY6, PLCG2, CSAD,
NPLOC4, ZNF416, MTHFS, C9orf43, BANF1, MCMBP, LTC4S, MISO1, PTPN22, NARF, PSMD10, CCDC28A, MPRIP, LIX1L, NKIRAS2, HMGCR, ADD3, NRXN2, HYKK, PSMG2, ELAC2, TACC1, MUC4, PIK3R1, MGAT5,
CD79B, PRKAG2, BIRC6, ROR1, PPP3R1, ZNF587B, L3MBTL2, FBXW7, ENTPD4, RTF2, ATAD1, PLEKHM1, CARD9, FAAP24, HSD17B4, CD79A, MAML1, TIMM21, GBP6, NAA20, PPP2R5E, PF4, LNP1, CKAP2, BLOC1S5,
METTL18, C12orf57, PQBP1, PITPNM2, POMP, TCP1, BTK, GFPT1, ABCF2, FRYL, YTHDF2, VSIG10L, ZNF714, ABCC8, ZNF556, AVEN, SDHAF2, PPP2R5B, FHIT, FBF1, MICAL1, OAS2, MTUS2, ZNF805, PLEKHA8,
KCNK10, CCT7, KCNA5, TBPL1, G6PD, CLDN4, MIIP, EIF3D, SDCCAG8, NEDD1, OCSTAMP, TRIM25, PML, TMX4, TMEM87B, CRY2, MCF2L, CLPX, POLRMT, PSMC2, KCTD9, MBD4, MXD4, MEF2D, SULT1A2,
ADD1, ALDH3A2, DOCK8, TMX2, SPP1, DNAH14, FAM53B, SP100, ZNF880, SLX4IP, GLUL, MME, CAMKMT, GRIFIN, SNRNP25, ALDOA, DERL2, MAST4, FEZ1, BRAT1, ANXA7, GABBR2, FOSL2, TLR4, XPO5,
PEX11B, GYS1, DRC11L, ZNF703, ATP6AP2, DIXDC1, WDR47, IL15RA, PRKDC, MXD3, TSC22D2, EBF1, TMEM63A, MROH1, ATG4A, CAMTA1, MC4R, SPN, STX1A, ZNF385A, HNRNPA2B1, PARVB, ZNF641, TRBV6-7, CDH23,
RAB3GAP2, SLC41A1, DNAJC30, GPN3, DNAJB2, FCRL4, GALNT3, YWHAG, P2RY11, SARNP, INTS6L, ZNF436, DAB2, PM20D1, UXS1, NAGLU, TMEM245, TYW1B, OXLD1, PRPF40B, VKORC1L1, DPY30, INTS3, SCOC, RSBN1,
IFT81, MLST8, CFAP73, ZNF730, RAB11FIP3, TIAM1, RPS29, ADGRD1, SLC38A4, HCFC1, PIGBOS1, ADGRG1, LRRC43, MPP2, GP9, SCP2, LRIG2, GNGT2, USP48, OCC1, DNAJB9, GMFB, PLEKHF1, ORC2, SUB1,
SHQ1, GAB3, SRPRA, LSG1, EFNA3, SAMD4B, PDP2, AP3D1, CD22, OXNAD1, MYO7B, LRR1, NELFA, SSR4, PRKRA, PHF12, ITGA7, TMEM222, TFE3, ZSCAN12, TMEM243, TLR6, OGFRL1, ZNF326, CASP7,
WDCP, GAB1, UAP1, PARK7, SIVA1, ZNF257, RAB36, RABEP1, DENND4B, TBCE, NOP10, CCAR1, FAM222B, C11orf91, AKAP9, BRWD1, PSMB3, CCDC107, MRPL54, FUNDC2, SPIN1, PHOSPHO2, ZNRF2, DIP2A, SWI5,
TXNL4B, RPS6KA1, SEC22A, SPRING, TMPO, SERPINI1, DLL4, ELL, FMNL3, PPM1A, GFI1B, PANX1, RNF20, DOCK2, SRP19, CCSER2, PTTG1, SHPK, C18orf21, WDR48, SYNJ2, PLG, UTP14A, C19orf47, ZNF563,
SPART, FCRL1, CCDC69, DNAJC21, ZNF443, KRAS, TKTL1, IFFO1, CTNNBL1, ZNF763, PHF14, PSTPIP1, BAZ1B, RAD54L, TMOD2, ETFRF1, AGTPBP1, MBD6, FCHSD2, ZNF774, HSPA14, PLCXD1, TNFRSF10A, TCF3, SSBP2,
RPL18, UNC45A, SYTL3, IL19, RASGRP4, GREM1, API5, CDC37, TRGV3, TMEM138, SEC14L2, UQCC4, DDO, LYRM4, PCDH9, SMIM35, TMEM183A, RUNX1, IL10RA, MRPL44, RGS22, EEF1AKMT1, CNOT8, CIITA, TMEM39A,
KRT7, PLXNB2, IGFBP7, SIX1, UBR4, RAB17, GGA2, DGKG, CHML, HOXD3, ONECUT2, DNAJC7, SLC39A5, COX7A2, UFL1, ZNF25, GZMK, CCDC102A, TRIM2, TCF12, ZNF846, YWHAB, PACRGL, RRM2B, SPPL3,
SNX25, LONP1, ARAP2, KHSRP, C6orf62, TNFSF13B, CLEC11A, TRBV6-1, ZAP70, AQP1, DENND2D, PHC3, RPA3, RAB11A, IFIT1, ADNP, EIF2AK4, MARCHF3, ZNF143, NR3C1, PFKFB3, PDXP, BRD2, FBXL14, CFAP53,
MMS19, MATCAP1, KAT5, CIDEB, RBM39, HDAC1, SECTM1, ZNF878, ZC3H4, EPHA1, MYL4, CFAP46, POLA1, SEMA7A, ARHGAP45, ACSL3, KCNQ2, NAAA, ITGB3BP, ERI3, RMI2, EOLA2, RAB40B, CEP89, CCDC61,
LYRM7, RBM27, EMC1, PRKCE, HEXA, TFCP2, CEBPE, CCNL2, HIVEP1, ACRBP, KLHL26, ITIH1, INIP, SFTA2, COMMD10, MED29, ELP2, ZBTB18, AP3M2, SRGN, PWWP3A, ARMH1, SCAMP4, RBM48, HMGB1,
ALYREF, TCEA3, IGKV1-8, CBX5, MT1F, SPNS3, GFM1, FAM135B, NXF1, ANKHD1-EIF4EBP3, ROGDI, CGAS, RPN2, GPD2, TSPAN18, ALKBH6, ZNF558, MACF1, PPIH, TSHZ1, SEC24A, COPS4, PPP1R7, METTL1, AKR1D1,
TTI2, WASF3, CYB561, TOP2B, KLHL5, ZNF700, PDE4A, FLCN, CCDC77, TRAPPC6B, LGALS2, GNA11, PDCD1, ARID5A, RHPN1, GIMAP1-GIMAP5, TTF2, GNAI2, CMC1, VEZT, A4GALT, REV3L, RIOX1, PGK1, SPECC1,
SART3, C2orf76, SEMA6C, NME1, SAXO5, GTF2B, CDK5, DHRS3, HSD17B7, MUS81, KTI12, UBE2A, POLR3C, AK2, UBE2Q1, FNTB, NFATC1, ANKS3, GTPBP1, CYRIA, B4GALT1, CHI3L1, GSK3A, P2RX5, XPNPEP2,
POLR3A, POU2F3, CDKL3, EDEM1, NFATC4, MICU2, ZNF442, NFKBIE, TBL1X, ZFP36L1, TRAPPC6A, PDE6D, EXOSC3, ZNF8, SCIMP, MNT, KDM1A, UFSP2, IGLV5-48, TEP1, NF2, TNFRSF8, EXTL2, FUZ, KMT2A,
SMAGP, TIMM9, ANXA6, FBXL8, CCDC191, ZNF497, PIP5K1B, LYPLA2, SLC52A2, MC3R, RHOQ, EXO5, LVRN, CD99, ITIH3, LYL1, SIPA1L1, ATOSB, RPTOR, SATB1, PIGG, IGHV7-81, SNX4, CTDSP2, CCDC91,
RBM22, TSPAN3, PLIN3, RAB30, STX18, PJA2, ATP6V1H, FERMT2, FBRSL1, TCEAL1, MARCHF2, CTLA4, RGS2, NCKAP5L, POLR3F, DCTN3, DRC10, ZNF91, KLF13, SESN2, CD74, LOXHD1, MYL5, GPR160, EML2,
CSF2RB, CST3, TUBG1, H4C1, POLK, RASGRP3, MTERF2, IGLL5, SMAD4, CD58, C3orf86P, EME1, METTL4, CSTF2, ACSL6, DHTKD1, NPY, SLC2A5, PPP1R12C, EIF4E2, GPR180, CHI3L2, MSMP, PTH2, SHCBP1,
GUCY2D, TRAV5, RCOR1, CYSRT1, HIF1AN, NXN, TGDS, MYOM2, THOC1, APBA3, CHD1, SHANK1, PLEKHH1, PALD1, C2CD5, UTP25, C11orf21, NUSAP1, MOSPD3, FAM219A, SEC11C, VGLL4, PIGQ, ARPC4-TTLL3, TEX10,
SLC11A1, GALK2, PTPRJ, AHCYL2, LSM7, MRPS24, ECHDC1, CCT6B, IDH3A, AGFG2, NUDCD1, VAMP1, RAB11FIP1, SLC2A3, COX17, PSKH1, MMP24OS, MAML3, PTK6, PCNX3, NKIRAS1, LRCOL1, ICAM1, IL16, PLA2G6
